# ATF1

Organism: Homo sapiens
Source: Enrichr library Enrichr Submissions TF-Gene Coocurrence
Set type: genes that most often occur with a transcription factor in gene lists submitted by users
Resource: http://amp.pharm.mssm.edu/Enrichr

Genes (299):
AARS1, ABL1, ACTB, ACTR3, ADAM10, AHNAK, APP, ARID5B, ARPP19, ASAH1, ATF2, ATF3, ATF4, ATF6, ATP11B, ATP1B1, ATP6V1D, AURKB, AZIN1, B2M, BACH1, BAZ1A, BCL2, BCL6, BCLAF1,
BHLHE40, BRCA1, BTG1, CAB39, CAT, CBFB, CBLB, CCNA2, CCND1, CCNE2, CD164, CD44, CD9, CDC20, CDC25A, CDK1, CDK4, CDK6, CDKN1A, CDKN1B, CEBPA, CEBPB, CEBPD, CELSR1, CEMIP2,
CFLAR, CHD1, CHEK2, CISD2, CITED2, CLIC4, CLTC, CNBP, COLEC11, CREB1, CREG1, CSNK1A1, CSRP1, CSTB, CTCF, CTDSP2, CTNNB1, CXCR4, CYCS, DCK, DDIT4, DDR2, DDX21, DDX3X, DEK,
DHX15, DLC1, DMTF1, DNAJB1, DNAJB6, DNMT1, DNPEP, DNTTIP2, DUSP1, DUSP4, DUSP6, ECT2, EEF1A1, EFNA2, EGR1, EIF3A, EIF5, ELK4, ELOVL6, EP300, EPRS1, ETS1, ETS2, EZH2, FANCA,
FAT1, FEM1C, FHL2, FKBP4, FOS, FOSL1, FOSL2, FOXJ3, FOXO3, FTH1, FYN, G3BP1, GADD45A, GADD45B, GAPDH, GLRX, GMNN, GNAI2, GNAS, GPI, GRN, GTPBP4, HDAC2, HES1, HHAT,
HIF1A, HMGA2, HMGB1, HMGB2, HMOX1, HNRNPA2B1, HNRNPF, HNRNPU, HOOK1, HOOK2, HSP90AA1, HSP90AB1, HSPA4, HSPA5, HSPA8, HSPA9, HSPB1, HSPD1, ICAM1, ID2, IER3, IFRD1, INSIG1, IQGAP1, IRF1,
IRF2BP2, ITGB5, ITM2C, IVNS1ABP, JUN, JUNB, JUND, KAT6B, KDM3A, KDM5B, KLF10, KLF4, KLF6, KLF9, KPNA2, KPNB1, LARP4, LBR, LDHA, LGALS3, LRIG1, LYPLA1, MAD2L1, MAP4K4, MAPKAPK2,
MAT2A, MATR3, MBNL1, MCL1, MRPS12, MRPS7, MSH6, MTF2, MTHFD2, MYBL2, MYC, NAA50, NCOA3, NEK7, NFATC3, NFE2L2, NFKB1, NFKBIA, NPM1, NR3C1, NRAS, NRIP1, NUCLEOLIN, PABPC1, PAFAH1B1,
PARP1, PCNA, PDGFA, PDPK1, PICALM, PIGU, PIK3CA, PIK3R1, PITRM1, PKN1, PLK1, PNP, POLR1B, POLR1G, PPARG, PPP1CB, PRKCSH, PRNP, PTGES3, PTK2, PTP4A1, PTPN12, PXDN, RAB21, RAB31,
RAD21, RAN, RBM39, RGS2, RPS5, RRM2, RRS1, RUNX1, S100A4, SATB1, SERBP1, SET, SGK1, SIRT1, SLC38A1, SLC38A2, SMAD2, SMAD3, SMAD4, SMARCA5, SMC3, SMC4, SMNDC1, SOAT2, SOCS2,
SOX4, SP1, SP3, SPEN, SRC, SRCAP, SRSF1, SRSF3, STAT1, STAT3, TAB2, TBL1XR1, TCERG1, TCF12, TCF4, TFDP1, TFRC, TGFBR2, TGIF1, THBS1, TIMP2, TJP1, TMED10, TMPO, TOP2A,
TP53, TRAF3, TRIB1, TRIB3, TSC22D3, TXNIP, TXNRD1, UBC, UGDH, USP1, VDAC1, VEGFA, VIM, XBP1, XPO1, YBX1, YWHAZ, YY1, ZFP36, ZFP36L1, ZFP36L2, ZMIZ1, ZMYM2, ZZZ3
